Organism: Rattus norvegicus
Source: miEAA, GO Annotations indirect mature

microRNAs (1):
rno-miR-290

microRNA set: regulation of dosage compensation by inactivation of X chromosome (GO:1900095)
